Organism: Mus musculus (genes given as human orthologs)
Source: Harmonizome dataset MGI Mouse Phenotype Associations 2023
Set type: phenotype
Association: gene-phenotype associations from phenotyping studies of knockout mice
Measurement: association by various assays depending on phenotype

Genes (28):
- CACNA1S (calcium voltage-gated channel subunit alpha1 S)
- CILK1 (ciliogenesis associated kinase 1)
- COL7A1 (collagen type VII alpha 1 chain)
- CPLANE1 (ciliogenesis and planar polarity effector complex subunit 1)
- CTNNB1 (catenin beta 1)
- DSG3 (desmoglein 3)
- EDN1 (endothelin 1)
- EGFR (epidermal growth factor receptor)
- FGF10 (fibroblast growth factor 10)
- FGFR2 (fibroblast growth factor receptor 2)
- FUZ (fuzzy planar cell polarity protein)
- GALNT3 (polypeptide N-acetylgalactosaminyltransferase 3)
- IFT27 (intraflagellar transport 27)
- IMPA1 (inositol monophosphatase 1)
- KRT13 (keratin 13)
- KRT4 (keratin 4)
- LARGE1 (LARGE xylosyl- and glucuronyltransferase 1)
- LGR5 (leucine rich repeat containing G protein-coupled receptor 5)
- LMNA (lamin A/C)
- MET (MET proto-oncogene, receptor tyrosine kinase)
- NF1 (neurofibromin 1)
- PRDM16 (PR/SET domain 16)
- SALL3 (spalt like transcription factor 3)
- SFN (stratifin)
- SOX2 (SRY-box transcription factor 2)
- TMEM107 (transmembrane protein 107)
- TP53 (tumor protein p53)
- WNT10A (Wnt family member 10A)

Gene set: abnormal tongue morphology
any structural anomaly of the mobile mass of muscular tissue and surrounding epithelial tissue occupying the cavity of the mouth and forming part of the floor (Mammalian Phenotype Ontology, MP_0000762)
